Organism: Rattus norvegicus
Source: Alliance of Genome Resources disease annotations
Evidence codes: IEA electronic annotation

Associated genes (1):
- Kif7 (kinesin family member 7): implicated via orthology, IEA based on KIF7 (Hsa)

Disease: hydrolethalus syndrome 2
A hydrolethalus syndrome that has material basis in homozygous or compound heterozygous mutation in the KIF7 gene on chromosome 15q26.1.
Identifier: DOID:0111356
Synonyms: HLS2
Parent terms: is a hydrolethalus syndrome
